H3K4me1 cortical plate mm9
Mus musculus, Enrichr library ENCODE Histone Modifications 2015

Set type: genes marked by a histone modification in a cell type, from ChIP-seq
Resource: http://genome.ucsc.edu/ENCODE/downloads.html

Genes (2000):
Cavin1, Rhpn1, Snord2, Cyb5r2, Ero1a, Slc38a8, Tmem9, Ntpcr, Yipf1, Polr1has, Hus1b, Tubgcp5, BC055111, Scmh1, Kcnn1, Mir29b-1, Khnyn, S100a16, Mfsd2b, Tmem42, Plekhs1, Trp53cor1, Ptpn5, Mir148a, Kti12,
Cdipt, Slc6a3, Ccdc81, BC030476, Mir329, Nckipsd, Zfp296, Tmem154, Mir3106, Rptoros, Hecw1, Siae, Tnnc1, BC026585, Sstr1, Nbas, Scarna3b, Gm12409, Nhej1, Srxn1, Pan2, Etfbkmt, Lrrc23, Lypla2, Mcoln1,
Edaradd, Ccser2, Tti1, Trp53rkb, Chrna5, Ap1s1, Myh7, Slc2a6, Ddx20, Alg6, Bola1, Mir541, Pacrg, Cyp27a1, Adat2, Emc9, Cdan1, 1700029J03Rik, Plgrkt, Kcnk5, Ube2d2a, Ldhd, Espl1, Prrg2, Phf5a,
Cbln2, Dpyd, Gm6498, Gadd45b, Wnt6, Slc10a6, Tmem233, Pfn3, Cbr3, Lrrc14b, Scube1, Csrnp1, Lbhd2, Dhx35, Casd1, Slc25a48, Dhrs13, Osbp2, Amz1, BB123696, Hgf, Met, Prkcd, Susd2, Angptl4, Aldh1a3,
Arhgef10, Cygb, Gpr62, Serpinb9, Gtf2a1l, Prrx2, Spag11a, Rnf32, Lncbate3, Tmem150c, Gstt3, Myocd, Ppargc1a, Ptk7, Bcas3os1, Or2y1f, Rsph1, Col9a3, Ddb1, Selenok, Tspan2, Suv39h2, Mpp4, Tbrg3, Ints6l,
Ptprj, Zmynd15, Rad54l2, Rab40b, 4933439K11Rik, Epha8, Nelfe, Rasgrp2, 1700030A11Rik, 4930583P06Rik, Parva, Fgf17, 2310022A10Rik, Gm1123, Fam241b, Kctd13, 4931431B13Rik, AW011738, Cnksr1, Trpa1, Ccdc97, 1700054A03Rik, Plcd4, Acox3, Ttc28,
Zfp341, Hdac11, C1qtnf1, Ldhal6b, Mex3a, Sdhb, Polr2l, Iqcc, Smtn, Hhat, Bvht, Plekhf1, Cd164l2, Elovl1, Siah2, Prpf6, Cavin3, Gstm5, Kctd3, Amt, Nxph4, Gm20139, Vat1, Arhgap31, Kdelr3,
5830416I19Rik, Slfn2, Hfe, Npy2r, Rtkn, Dusp14, Slc27a6, Adam1a, C1qtnf6, Adamtsl3, Tmprss5, Kcnmb2, Snord87, C8g, Mirlet7g, Cst11, Galnt15, Dse, Dpp3, Col5a3, Apbb2, Tm4sf19, Gale, Gm16291, Rilp,
Clec18a, 5330413P13Rik, Cpm, Spint2, Saxo4, Hgh1, Gm1653, Chst4, Pemt, Gm16853, Nwd1, Hykk, Gatd3a, Tubg2, Cela1, Pkd2, Snrnp27, Slc25a13, Ripk1, Nek5, 4632428C04Rik, Mrgprf, Mir1967, Snora44, Esm1,
P2rx4, Klhdc8b, Cpsf4, Jtb, Insyn2a, Sack1g, Odad2, Pla2g3, Brd1, Gm5126, Tmco4, Gm15545, Btbd6, Txndc15, Tmem25, Gpc2, Dgkd, Sarnp, 2210409D07Rik, Gm11346, Mir29a, Cyp2t4, Fyb2, Ccdc9b, Mettl5,
Rnf180, Sertm1, D930007P13Rik, Gprc5c, Mir5121, Nmb, Caly, E130006D01Rik, Cdk11b, Rnu12, E030003E18Rik, Kcnk13, Ccdc180, Serpinb6a, Snora3, Slc25a24, Slc22a12, Amph, Lvrn, Smad5, Cic, Dzip1, Mir701, S100b, Snord96a,
Btn1a1, Mir698, Syne3, Ces1a, Snora36b, Depdc1b, Cyp2s1, Prkar2a, Arhgdib, Tnfsf18, B930025P03Rik, Aarsd1, Il1rl2, Antkmt, Aff2, Pdzd7, Bik, Gm6654, Ifi44l, Hpn, Crybg2, Cd300lb, Phactr1, Chi3l1, Sardh,
Snrpb2, Sulf1, Gal3st3, Gm3646, Arl6ip4, 1700125G02Rik, Ggnbp1, Skic2, Tmem40, Klhl30, Cox10, Mpl, Tcof1, Il10rb, Zfp647, Tnfsf13b, Atosa, Elapor2, Lima1, Smarce1, Ccdc13, Itgae, Polr2k, Nme3, Mgmt,
Ins2, Sparc, Olfml3, C1qtnf2, Dhdh, Fut4, 2410137M14Rik, Esrp2, Cntnap5b, Msl3l2, Htr2b, Pou4f2, Pold2, Pbxip1, Nmnat1, Ttc16, Gm11468, Taf1c, Mrps21, Hsd17b11, Adamts15, Acy1, Kcns3, Enho, Scnn1b,
Spata13, Sec14l5, Htr3a, Snx29, Nxf7, Col16a1, Arhgap27, Chd4, Pnliprp1, Lrp5, Sft2d2, Stx16, Fat4, Btc, Mx1, Ppef2, Dbx2, Eif5a, Nadsyn1, Tac1, Tmco6, AF357399, Kdm8, Gm12238, Ifi30,
Casp8ap2, Mir99ahg, Tnni3k, Pfkm, Slc25a26, Gpr157, Nudt16, Odad3, Asah2, Vegfb, Upp1, Srbd1, Vamp8, Glt1d1, 4933407G14Rik, Dnah10, Dgka, Bcdin3d, Klhl12, Muc1, Lat2, Cd248, Ptger1, Hhip, Tnni2,
Galnt6, Rfc4, Nptxr, Txlnb, Mir686, Tsr3, Rad51ap1, Psg16, Rbms1, 2310040G24Rik, Ikbkb, Cyb5b, Wdr86, Cdc16, Atp6v1c2, Fam199x, Ino80b, Pgcka1, Aqp3, Cryab, Chmp6, 9430021M05Rik, Cd28, Gm11992, 4933431E20Rik,
Gm826, Rab26, Tcf20, Chodl, Nmu, Fabp7, Pnma8b, Ppil3, Cryba1, Fgf2, Carns1, Oas1b, Il11ra1, Efhc2, Myzap, Nit2, Ptgdr, Rflna, Cfap206, Lox, 1110036E04Rik, Scml4, Pxmp4, Pip5kl1, Mir193b,
Mir3097, Mir30c-1, Hopx, Cep41, Nyx, Cox7c-ps1, F2rl1, Dpp7, Rida, Gm5111, Steap1, Gsta4, Lct, Ppp1r3b, Scin, Pdcd1, Wdr55, Crppa, A330102I10Rik, Pld1, Cyp7b1, Kcnk7, Myo5b, Abcc3, Itm2c,
Man2b2, Aloxe3, Mterf2, Mxra7, Rbm20, Pnpla3, Fndc9, Snora69, Ptf1a, Snapc2, Sec22c, Reep2, Atp6v0a2, Tspan4, Casp1, Tmem98, B3galt4, Spaca6, Vgll2, Hnmt, Zmynd10, Bpi, Adamts14, Ypel2, Mia2,
Mlx, Cd40, Cgref1, Fndc1, Trim69, Col18a1, Slc38a11, Itprid1, Bhlha9, Tpm4, 1700066O22Rik, Uckl1os, Plekha6, Chrna3, Ptgs1, Mov10, Tor3a, Zfp575, Pygm, Usp49, Smoc2, Limk2, Ntsr1, Mthfd2l, Nudt8,
Krt12, Mis18a, Plin4, Spef1l, Cyrib, Vrk1, Spata33, Rif1, Gm15328, Ndufa9, Dhcr7, Gnptg, Ino80e, Itih2, Pgpep1, Mir759, Ecm1, Akr1b10, Psme1, Arhgef6, Trip10, Pex11b, Rabif, Tlcd2, Coasy,
Mettl24, Nkx1-2, Tert, 2900026A02Rik, Slc4a5, Chga, Kyat3, Arel1, D330050G23Rik, Rassf7, Nynrin, Irgm2, Alk, Tnfaip2, Arsb, Alkbh3os1, Scel, Ptx3, Smagp, Trim33, Kif5a, Gpx7, Mcidas, Hspb6, Mir425,
Ttpal, Gdf7, Rtp2, Mir1905, Tnn, Hook2, Ormdl2, Gbp3, E130008D07Rik, Isg20, Ankrd55, Avpr1a, Mir804, Cr2, 4930455B14Rik, Wdsub1, Gm10389, Sypl2, Fsbp, 4930455C13Rik, Pgr, Ppp1r42, Plscr3, Cdr2l, Cyb5r3,
Mief2, Mir330, Zfp286, Col11a2, Mir688, Snx8, Ptgds, Rab11fip1, Egf, Spag5, Cfap46, Itpr2, Mir3088, Mir3089, BC029214, Elovl3, Pimreg, Susd3, Rrad, 1110046J04Rik, E130018N17Rik, H2-T23, Ctsk, Mir181b-1, Flot2,
Use1, Retn, Rasl12, Jam2, Mir24-2, Kcnh2, Shc2, Bcl2, Dnah1, 4931403G20Rik, Tada3, Kbtbd12, Snora33, Psmb10, Trim15, 9230102K24Rik, Muc15, Clcn2, Mir1982, Fgfr4, Mir1952, Rilpl1, Gm5148, Anks4b, Ndufa7,
Ccdc150, Slc31a1, Mrpl38, Rfx8, B430010I23Rik, Tmem145, Tpi1, G530011O06Rik, Orai2, Lzts2, Hyal3, AI118078, Vcan, Mrgpre, Cog1, Pik3cg, Ccdc39, A730085K08Rik, Apoc3, BC027072, Mx2, 4933432I09Rik, 4933402D24Rik, Ndufs6, Glod4,
4930592I03Rik, Btbd16, Pdcd2, Tex52, Gm4814, Metap1d, Gpr153, Atp5pb, Txnip, Tfcp2l1, Dock1, Vim, Krt83, Foxl2os, Siglec15, Mir5046, Ankfn1, Cd96, Snord47, Ankrd44, Scrib, Nipal2, Pcdh12, Lzic, Slc12a7,
Sros1, P2rx2, Ch25h, Gab1, Tmem45a, Sh3bgr, Ptpn18, Trim56, Bmp8a, Krtap4-7, Npbwr1, Poll, Fbxo3, Zpbp2, Zfr2, R3hdml, Ikzf4, Nostrin, Cimip6, Riiad1, Dlx3, 4930426L09Rik, Atp6v1b1, Meaf6, Isg15,
Gcnt2, 5830418P13Rik, Large2, Ticam2, Tub, Tacr1, Rrp36, Mir22, Rspo3, Tcim, Ppih, Fam120b, F7, Gas5, Gnl2, Cdk1, Samd3, Zfp607a, Echdc3, Ppp2r2a, Tmem150cos, Mlxipl, Pclaf, Arl2bp, Ccdc167,
Gpd2, Myo18b, Otub2, Rap1a, Lmna, Timp4, Ablim1, BC029722, Nhlh1, Bfsp2, Tmem216, Pstpip1, Zfp786, Col9a2, Colec12, Lfng, Abca15, Il17rb, Lamb2, Dpcd, Med9os, Tpp1, Bean1, Esyt3, Emp1,
Nrip2, Dema1, Snx22, Cfap263, Sstr2, Glb1l, Gpr180, Pla2g4d, Vdr, Rac3, Cracd, Slc22a17, Mir664, Aar2, Pla2g4a, Hspb7, Gramd1b, Kdr, Abca7, Slc4a11, Nudt19, Adcy7, H3c10, Manbal, 5330411J11Rik,
AI450353, Spata4, Ier3, Efs, Pycr2, 9330111N05Rik, Ltbp4, Slc16a7, Slc2a9, Mfsd6, Scfd2, Trit1, Trim62, 9630028B13Rik, Cdk5, Disc1, Dok3, 1700017J07Rik, Ifrd2, Dpy19l2, Wdr95, Npw, Ell3, Dhrs1, Medag,
Poli, Fam246a, Cul9, Armc7, Arl10, Fosl1, Rcsd1, Fbp1, Abhd14b, Cst3, Arhgap11a, Chst14, Trpv4, Smco3, Tmem230, Tcam1, Mir130b, 4833412C05Rik, Tmem218, Mri1, 4833427F10Rik, Rcor2, Mir1936, Pcsk9, Eogt,
Capn1, Tm9sf1, Dnajc19, Il1r2, Crybb3, Rpl23a, Dclk3, Elmo3, Kiss1r, Mindy4, Cidea, Xrcc6, Fhad1, Sft2d3, Slc35c1, Bphl, Gm2721, Ssmem1, Uqcc1, Pgf, Ptgfr, Nt5c1a, Csdc2, Lpl, Rps4x, Crlf3,
Tjp3, Mgll, Uchl4, Wars1, Pcbd1, Traf1, Ppp1r16b, Mir431, Naa30, Susd1, Rnf26, Mir150, 2900041M22Rik, Ankrd13d, Mcam, Slc9a2, B4galt1, Mmp2, Cox19, Sh3tc1, Itgb6, Or2y1e, Tmc3, Cyp2d26, Hhipl1,
Mvb12b, Smug1, Alas1, Clhc1, Bcam, Slc6a17, Selenon, Gm11110, Rtl1, Pif1, Pou2f3, Acbd3, Cfp, 9230009I02Rik, Smkr1-ps, Zfp560, Lrrc43, Lman2l, Kdelr2, Atp1b2, Syt17, Il3ra, Plxna2, Snord45b, Cystm1,
Pram1, Etnppl, Klk10, Pde8b, Agbl2, Slc35d3, Id1, Cyp4f13, Gata2, Mtfr1l, Gnmt, Arhgef3, Pla2g2c, Rhbdf1, Procr, Qrsl1, P2rx5, A730043L09Rik, D930015M05Rik, Apbb1ip, Selenom, Ttc21a, Lamc2, Gcn1, Krtap10-24,
Adam11, Trim65, Pigv, Tmt1b, Zfp974, Slc37a1, Mir491, Tpcn2, Myd88, Arid3c, Ccl11, Ptpmt1, Chrnb2, Zfp583, Plk5, Chid1, Scgb3a1, Mas1, Prima1, Vps28, Slc36a4, Aldoa, Gucy1b2, Efna1, Tldc2,
Irf5, Dhh, 4931406H21Rik, Agtr1a, A330093E20Rik, Sct, Cntfr, Tmem176a, Mirlet7e, Nckap5, Slx9, Plekhd1os, Zfp526, Asprv1, Cldn11, 9530082P21Rik, Tmem26, Cacna1i, Tmem176b, Evc2, Slc1a3, Shd, Adss1, Mrpl53, Mir1904,
Kcnq2, Tmem132d, Matcap1, 9130015L21Rik, Snx32, Cdca7l, Prkar1b, Pigt, Rtn1, Mup5, Hsf4, Dipk1c, Rnf10, Gatm, Dsn1, Sgsm1, Stk16, Spink8, Fbxo40, Yju2, Lrp2, Hdgfl3, Arhgef28, 1700080N15Rik, Srpk3,
Fxyd5, Hes7, Mir3074-2, 1600014C10Rik, Rtbdn, Fbxw17, Mrps5, Klc4, Mavs, Cimip2c, Ccdc69, Arfgap2, Nudt4, Chst15, Zfp1, Cyb561d2, Scarna2, Tjp2, Vangl2, Scgn, Trip6, Ankmy1, 6430584L05Rik, Ptpn6, Ndufs2,
Fam180a, Primpol, Nr2c2ap, B9d1, Ada, Dusp3, Slc2a1, S1pr3, Tapbpl, Gm19466, Nek3, Degs2, Zfand2b, Calcb, Hsd11b2, Glrx, Snord72, 6820408C15Rik, 1810013A23Rik, BC051628, Rassf1, P2ry2, Kif3c, Pde2a, Ubxn8,
Acyp1, Cln6, Slc25a18, Psmc3ip, Nadk, Mgst1, Rasgrp3, Tm2d1, Cabyr, Rbks, Tmem120a, Il4ra, Ncmap, Gm833, Teddm1b, Svep1, Tacc2, Gm10190, Sema4b, Get3, Cfap53, Snord38a, Rd3, Tmem248, Rnf207,
Zfp93, Htr5b, Mir136, Palb2, Nqo1, Clec2d, Rpl10a, Ank2, Gm20735, Fgf15, Fgf16, Foxl2, Ddx1, Aldh18a1, Slc30a6, Oxsm, Acy3, Gm14858, Mir758, Vps25, Optn, Tle5, Akna, Zfp646, Pycr3,
Ankrd23, Ercc1, Rfx2, Or6b3, Bbc3, Snord16a, Ddx21, Cd7, Uevld, Gldnos, Atp12a, Rps28, Jmjd7, Svop, Cenpp, Hdac10, A630019I02Rik, Rgr, Cdc25b, Gm16702, Scx, Tspan15, Nudt22, Rnasel, Mybpc3,
1700022A21Rik, Mir191, 5031434C07Rik, Rnase13, Abhd14a, Antxr1, Vsig2, Mark2, Marchf1, Cbs, Etnk2, Tango2, Ncapd2, P2ry14, Dis3l2, B930018H19Rik, Nprl2, Faap24, Lrrn2, Tgfb2, AI413582, Cd1d2, Zfp35, S100a10, Cpa6,
Mir1188, Acer2, Igf2bp2, Mrpl54, Tmem126a, Slc34a2, Lrrc61, Mir125a, Fam89b, B3gnt2, Gusb, Ccdc17, Grik2, Aire, Hmgb4, Lrp3, Snord35b, Rnpep, Sdr39u1, Art5, Snord33, 2900097C17RIK, Rint1, Ccnq, Pde4dip,
Extl1, Cdc7, Eif3l, Dbh, Mir301b, Rin2, Dnajb3, Gm15350, Sytl2, Pla2g12a, Tmem163, Fhl4, Itgb4, Gimap9, Dgkb, Lao1, Zfp518b, B020018J22Rik, Gbp5, Trpc3, Cd74, Ccdc80, Zc3hav1l, Stard5, Ucn,
Ppp2cb, Rad18, Pappa, Tnfsf9, Armc5, Vamp2, Gm15612, Fndc5, Snord52, 4930524B15Rik, Mchr1, Odad4, Pcdh20, Gpr3, Ebpl, Tnnc2, Csrnp3, Phkb, H2ac10, Mir148b, 5033404E19Rik, Glt6d2, Faah, Drc5, Prelp,
Tfip11, Mir324, Gm5089, Padi6, Itfg1, Zfp454, Mgp, Rhoj, Tst, Rcbtb2, Cc2d2a, Slc29a1, Ppip5k1, Kmt5b, Gm14015, Corin, Prmt2ip, Myo1h, Spaca9, AA415398, Gm20597, Mustn1, Tnfaip8, Tnfrsf19, Pias4,
Efcab11, Fbxl7, BC024139, Ech1, Dmac2, Ccdc34os, Kcnj6, Ifitm10, Plppr4, Otof, Vwa5b2, Gm20744, Elp4, Zfp628, Rag1, Necab1, Ift54, 4931430N09Rik, Rarres2, 9330117O12Rik, Ldha, Dnajb5, 1110019D14Rik, Snord4a, Gm5801,
Serp2, Arhgap42, Nkain3, Slc26a7, Gm6936, 4930417O13Rik, Gna14, Snrpc, Ninj2, Tmem89, 2810408I11Rik, Stab2, Gxylt2, Dtx1, Ninj1, Spata24, Clic5, Rexo2, Styxl2, Dysf, Dpys, Snora61, Gm13497, Ascc2, Thbs3,
Hapln3, Ctnnb1, Polq, Gng2, Ppp1r3e, Mllt10, Arhgef17, Cul5, Drc2, Ppp1r16a, Rhbg, Plcxd1, Fam110c, Cpxm2, Pus1, Gm1720, Cibar2, Phaf1, Tec, Ifit2, Spata18, Papss2, Ajm1, Pdlim3, Cd83,
Kif9, 9330175M20Rik, Mmp11, Rsph14, Atp6v0e, Psmc3, Lrtm1, Tada1, Ap1m2, Doc2g, 2200002J24Rik, Foxi1, Rnf43, Pkdrej, Tmprss7, Cenpu, Hsd17b8, Ccdc174, Grhl2, Rsph3a, Pnpla6, Plek, 4930563M20Rik, Pex11g, Sostdc1,
Fam111a, Borcs7, Eml2, Adrb3, Nudt9, Chdh, Gorasp1, Olr1, Ankrd6, Vwce, Cd38, Zdhhc13, Tmem178b, Gabrd, Phc2, Snap25, Slc60a1, 4930578M01Rik, 3100003L05Rik, Aldh2, Nxph1, Ccn4, Kcnf1, Hpcal1, Apoe,
Adcy6, Ptprv, Agt, Osbpl10, Mcub, Arhgap28, 2810001G20Rik, Clu, Scarb1, Lgals7, Trim58, Tppp2, B4galt2, Mtif3, Naxd, Qng1, S100a3, Pde1c, Cish, Tshr, Pramel12, Gpr88, Cemip, Chmp2a, Mtarc1,
Nppc, Actl10, Capsl, Gstm4, Lpcat2b, Diras2, Wscd1, Septin3, Tpk1, Wdr25, Mstn, 5430440P10Rik, Arsa, Wnt9b, Bricd5, Tvp23a, Gpn2, Pnrc1, Dctn5, Mocos, Gpr151, Gstm1, Rapgef3, Timp3, Sema3b,
Cebpzos, Snord99, Mir1934, Snord1c, Pgam2, Cpsf4l, Wnt7b, Yeats4, Gprc5b, Lrguk, Comt, Mcrip1, Fer, Wdr93, E130112N10Rik, Idh3b, Gm10007, B3gnt5, Cd27, Gng13, Fap, Krtap11-1, Slc2a5, Cryba2, Cd72,
Neil1, D430019H16Rik, Grin2a, Spa17, Eif6, Ephx3, Mir1199, Arhgap22, Med9, Prorsd1, Krtap17-1, 6430571L13Rik, Slc25a10, Naxe, Casq2, Prelid2, Mir3086, Aifm3, Commd9, Cda, Ccrl2, 0610043K17Rik, Hes2, Abi3bp, Kazald1,
Tcf23, Tmem81, Slc2a13, Arpp19, Galk1, BC025920, Fbxl22, Gdf10, Casp7, Iqub, Kcna10, Fancg, Tcf15, Acsl5, Asic2, NAT6, Snord53, Cfap157, Tgfbi, BC049762, Pld3, Il6, Wdr90, Stac, Rpl12,
D930020B18Rik, Dcxr, Pitx3, A530013C23Rik, Plaat1, Serpina9, Casp6, Zwilch, Gas7, Exoc3l4, Abhd15, Mir7b, Wbscr25, Slc15a2, Lrrc26, Ucp3, Hpgds, Llgl2, Klhl42, Kazn, Efhb, Psmb8, Map1s, Trim16, Tmem44,
Vangl1, Rap1gap, Nrcam, Inafm1, Gabrr2, Zdhhc18, Gpat3, Nupr1, Gm19897, 4930487H11Rik, Paox, Adgrg1, R3hdm4, Nrros, Bin1, Acss1, H4c16, St8sia2, Tep1, Clec4g, Rps3a1, Artn, Pdlim2, Nfic, Entpd3,
Zfp629, Rnf144b, Acta2, Gabrg2, 1700012D01Rik, E030011O05Rik, Fcf1, Rmdn2, Entpd2, Mfap4, Spg21, Dcdc2a, Kcns1, Lynx1, Esr1, Il18, Ptcd1, Arfgap3, Gpsm3, Matr3, Kyat1, Ly96, Nap1l5, Dus3l, Blmh,
G0s2, Creb5, Wdr5b, Liph, Washc1, Tagln, Thrsp, 4930444P10Rik, Tnfsf13, Cys1, Os9, Gp1bb, Ubiad1, Mak, Ccdc18, Mir802, Prdm2, E130215H24Rik, Pdgfc, Wnt16, Slc67a2, Dlec1, Tektip1, Cplx3, 2410004I01Rik,
Pard6g, Eid3, 4930449E01Rik, Metrn, Tigd3, Ntsr2, Arid3b, 1700008O03Rik, 4930452N14Rik, Gabarapl1, Mast2, Nrsn2, Snora52, Lrrc58, Arr3, Mir3971, Cib3, Trpt1, Pierce1, Nxn, Topbp1, Rnf138, Dpf1, Bhlha15, Mcc,
Prr5, Cald1, Rabep1, L3mbtl4, Stat1, 1700125H03Rik, Wfikkn1, Cfap97d2, Dhrs9, Rce1, Gpld1, Daglb, Scg5, Stoml2, Plekhn1, Gm3279, Sgcd, Kirrel1, Gm9895, Telo2, B3gnt9, Snord32a, Gabrb3, Depdc5, Mylip,
LOC171588, Ciao2b, Drc11, Ccdc192, Sipa1, Snora68, Pgpep1l, Efcab10, Slc25a35, Kif19a, Tex38, BC049715, Dzip1l, Prxl2a, Lmod3, Neil2, Cdc14b, Prokr1, Mospd4, Mir3072, Fhl2, Trim72, Ace, Tmc6, Gria1,
Ltbr, Syce2, Tex22, Spns1, Lef1, Slc27a1, Gjb3, Mir3070a, Unkl, Rorc, Or6s1, Slc17a9, Olfml2a, Eln, D2hgdh, D930028M14Rik, Dok4, Nagk, Nfasc, Il33, Aldh3b1, Ssrp1, Rpl22, Tns4, Klhl23,
Mir1956, Nin, Airn, Eef2kmt, Dock3, Ankrd34c, Tuba8, Ccdc42, 4933408N05Rik, Lipt1, Msto1, Ano4, Meiob, Micall2, Samd14, Cst6, Grem1, Rcn1, Zfp963, C230024C17Rik, Kcnk6, Tedc2, Gm13293, Kcng4, Rbakdn,
Snora26, Omg, Nfkb2, Morrbid, Traf4, Pik3ap1, 4930593A02Rik, Scaper, Cxcl2, Prune2, Garnl3, Mir1843a, Zscan21, Adrb2, Mir23a, Chrac1, Mir181a-1, C730002L08Rik, Pgm5, Cfap20dc, Kash5, 1700064M15Rik, Pkmyt1, Cpz, Iba57,
Urb2, Trappc3, Kcna3, Elmod1, Stmn4, Eif4e, Angpt1, Rps19bp1, Psmg4, Kcna5, Pcnt, Prss35, Gnpnat1, Pop1, Plek2, 4930527F14Rik, Rsad2, Thpo, Snord73b, Rps10, Kifc3, Cep170, Shtn1, Rfx5, Inha,
Tmem222, Rcvrn, Mir3095, Mir27a, Hoxa4, Tmem132a, 1810007C17Rik, Grap2, Cfap90, 1700069L16Rik, 2310022B05Rik, Chmp1a, Echdc2, Fbxo16, Mir3071, Aldh1l2, Gjb4, Slc29a4, Babam1, Gstm2, Rps6ka4, A930003A15Rik, Chrnb4, Nxnl2, Flt1,
Sec16b, Cebpb, Abi3, Hes6, Hs3st6, 4930520O04Rik, Mir344-2, Papln, Ano5, Oas1c, Mm2pr, Plekhd1, Rtn4ip1, Ccdc68, Pvalb, Cfap144, Cpn1, Sult1a1, Cped1, 2900052N01Rik, Gm15417, Nuak2, Abra, Serpinf2, Dcaf8,
Rnf123, Bid, Nt5c3b, Commd5, Hspb2, Haus4, Il12b, Ubxn10, Mrm3, D930032P07Rik, 3200001D21Rik, Msantd3, Pdxk-ps, Bpifb5, Ucp1, Snhg4, Alkbh3, Col14a1, Atp8a2, Klhl34, Htr2a, Trdn, Tnfrsf10b, Rgs11, 4930567K20Rik,
Ttc38, Htr4, Ifitm2, Smim30, Cxcl5, Cldn3, Alkbh6, Ttll8, Gpm6a, Hrct1, Ramp1, Saysd1, Gpx4, AIM1, Wdr4, Ghsr, Sil1, Mpi, A730036I17Rik, Pld6, 5430403N17Rik, Gm4890, Brms1, LOC666331, Acat3,
AU022793, Mtg2, Lysmd2, Cpxm1, Vstm5, Fgf1, Zfp28, Ppm1j, Lnpk, Gpr183, Rbm43, BC028528, Gapvd1, 4931408D14Rik, Adamts6, Phactr2, Rai1, Reep6, Cabp1, Mir3069, Zfp85, Gbp11, Zcwpw1, BC048943, 4930545L23Rik,
Cnot7, Fgf22, Il12rb1, Tle2, Ankle1, Slc5a8, 5730420D15Rik, Ptger4, Pgap3, Gm7244, Sirt6, Gnb1l, 1700039E22Rik, 1600029I14Rik, Tnfrsf13c, Ipp, Micu2, Mmp21, Rab20, Mir695, Shisal1, Lrat, Pcbp4, Ebf4, Grtp1,
Stat6, Fads6, Cacna2d4, Plcg2, 2310016D03Rik, Crip1, Mir5129, Ttll10, 1700001D01Rik, 4930474N09Rik, Wnt3a, Phf10, Casr, Sack1d, Tacr2, Glt28d2, Ceacam1, Htra3, Rgs8, Atrip, Nop9, Kcnip4, Jcad, Rsad1, Ldb2,
4930447A16Rik, Ethe1, Tmem91, 4932435O22Rik, Gm15408, Clic1, Slc66a2, Trappc12, Drd1, Mmp23, Dxz4, Mal2, Slc39a3, BC017158, Alox8, C1qtnf4, C030034L19Rik, Arap1, Slc35h1, Ost4, Ccl2, Aars2, Fancd2os
